Organism: Mus musculus
Source: miEAA, miRBase Cluster precursor

microRNAs (3):
- mmu-mir-150
- mmu-mir-5121
- mmu-mir-7055

microRNA set: chr7 45121757 45173361
